lipodystrophy
Rattus norvegicus, Rat Genome Database, Mammalian Phenotype annotations

abnormal or degenerative conditions of the body's adipose tissue resulting in bodily or focal loss and the appearance of redistribution of fat tissue; adipose tissue loss may be total, partial, or localized

Identifier: MP:0011174
Parent terms: is a abnormal adipose tissue morphology

Genes whose perturbation gives this phenotype (1):
- Lpin1 (lipin 1): PMID:21715287
